Relations of Homo sapiens SDHC in curated interaction databases, through Pathway Commons

SDHC interacts with APEX1 (BioGRID) [PMID 28986522]; ARHGDIA (IntAct/BioGRID) [PMID 21900206]; ATP5F1A (IntAct) [PMID 24983503]; ATP5F1B (IntAct) [PMID 24983503]; CLPP (IntAct/BioGRID) [PMID 26058080]; DCTN1 (IntAct/BioGRID) [PMID 26638075]; DHODH (BioGRID) [PMID 33961781]; FBF1 (IntAct/BioGRID) [PMID 26638075]; FLOT1 (IntAct) [PMID 24983503]; FLOT2 (IntAct) [PMID 24983503]; HNF4A (BIND) [PMID 14988562]; HNRNPH1 (BioGRID) [PMID 26760575]; HSPA9 (IntAct) [PMID 24983503]; HSPD1 (IntAct) [PMID 24983503]; IMPDH1 (IntAct/BioGRID) [PMID 28514442, 33961781]; KAT5 (IntAct) [PMID 32814053]; LMO3 (IntAct) [PMID 32814053]; MDM2 (BioGRID) [PMID 21988832]; MTCH2 (BioGRID) [PMID 26344197]; NDUFS2 (BioGRID) [PMID 26344197]; OFD1 (IntAct/BioGRID) [PMID 26638075]; PHB1 (IntAct) [PMID 24983503]; POC5 (IntAct/BioGRID) [PMID 26638075]; PRKCA (IntAct) [PMID 32814053]; RBFOX2 (BioGRID) [PMID 34133714].
SDHC interacts with SDHA (IntAct/BioGRID) [PMID 24983503, 26344197]; SDHB (IntAct/BioGRID) [PMID 24983503, 26344197]; SDHD (IntAct/BioGRID) [PMID 24983503, 33961781]; SETDB1 (IntAct) [PMID 32814053]; SLC25A5 (IntAct) [PMID 24983503]; TUFM (IntAct) [PMID 24983503]; UNK (BioGRID) [PMID 25737280]; XRCC6 (IntAct/BioGRID) [PMID 21900206]; YWHAG (IntAct) [PMID 32814053].
SDHC is affected by FAD (IntAct) [PMID 11803021, 14681455, 30030361]; Fe2S2 iron-sulfur cluster (IntAct) [PMID 11803021, 14681455, 30030361]; heme b (IntAct) [PMID 11803021, 14681455, 30030361]; tetra-mu3-sulfido-tetrairon (IntAct) [PMID 11803021, 14681455, 30030361]; tri-mu-sulfido-mu3-sulfido-triiron (IntAct) [PMID 11803021, 14681455, 30030361].
SDHC is in a complex with SDHA (IntAct) [PMID 11803021, 14681455, 30030361]; SDHB (IntAct) [PMID 11803021, 14681455, 30030361]; SDHD (IntAct) [PMID 11803021, 14681455, 30030361].